Set: Abnormal Optic Vesicle Formation MP:0003425
Species: Mus musculus
Database: Enrichr library MGI Mammalian Phenotype Level 4 2024
Set type: genes associated with a phenotype
Resource: http://www.informatics.jax.org/

Genes (35):
Vcan, Krit1, Hhex, Ncstn, Grhl2, Disp1, Rere, Zic5, Mycn, Nog, Pax6, Col2a1, Uqcc3, Nr6a1, Shh, Lhx2, Alg10, Pigq, Sass6, Csnk2a1, Atoh7, Atp1b1, Rdh10, Tgds, Mab21l2,
Smo, Msx2, Hesx1, Tbx20, Fhod3, Pcnp, Hhat, Fzd5, Gli3, Fuz
